# postsynaptic density

Organism: Homo sapiens
Source: Harmonizome dataset SynGO Synaptic Gene Annotations
Set type: biological term
Association: gene-biological terms associations from curated gene annotations
Measurement: association by literature curation

The postsynaptic density is a region that lies adjacent to the cytoplasmic face of the postsynaptic membrane at excitatory synapse. It forms a disc that consists of a range of proteins with different functions, some of which contact the cytoplasmic domains of ion channels in the postsynaptic membrane. The proteins making up the disc include receptors, and structural proteins linked to the actin cytoskeleton. They also include signalling machinery, such as protein kinases and phosphatases. The postsynaptic density may be part of a neuron or a muscle cell or a glial cell. (Gene Ontology, GO_0014069)

Genes (162):
ABI1 ABL1 ABLIM1 ADGRA1 AGAP3 ALS2 AMOT ANK3 ANKS1B APBB1 ARF1 ARHGAP32 ARHGAP33 ARHGAP44 ARPC5 ARRB1 ARRB2 AURKA BAIAP2 BRSK1 CAMK1 CAMK2A CAMK2B CAPN1 CAPZB
CASP3 CD200 CHMP2B CHMP4A CPEB1 CRTAC1 CRTC1 CTNND2 CYLD DAPK1 DBN1 DDX3X DGCR8 DGKZ DISC1 DLG5 DNAJB1 DPYSL2 DROSHA DTNBP1 DVL1 DYNLL2 EEF2K EGLN1 EIF3E
EIF4G2 EIF6 EPS8 FRMPD4 GPSM2 GRIP2 GRK2 GRK3 GSK3B HNRNPA2B1 HNRNPA3 HNRNPD HNRNPH1 HNRNPH2 HNRNPM HOMER1 HOMER2 HOMER3 HSPA8 INPP4A KALRN KPNA1 KPNA2 LZTS3 MAGI2
MAP1A MAP2K1 MAPK1 MDM2 MIB1 MPDZ MYO6 NCKAP1 NCOA2 NEGR1 NEURL1 NUMB OPCML PAK1 PAK2 PAK3 PAK6 PCBP1 PCBP2 PCDH7 PDLIM4 PHB1 PHB2 PIP5K1C PJA2
PLCB4 PLEKHA5 PPFIA2 PPP1R9A PPP1R9B PRICKLE1 PRICKLE2 PRKCZ PURA RAPGEF4 RBMX RELN RGS14 RHEBP1 ROCK2 RPL10A RPL12 RPL14 RPL17 RPL18A RPL30 RPL38 RPL4 RPL5 RPL6
RPL7 RPL8 RPLP0 RPS13 RPS14 RPS18 RPS19 RPS25 RPS27 RPS3 RPS6KA1 RPS6KC1 SAMD4A SH3KBP1 SHANK1 SHANK2 SHANK3 SHARPIN SLC6A9 SNAP47 SOS1 SPOCK1 SRGAP3 STAT3 STRN
SYNCRIP SYT1 TACC3 TAMALIN TANC2 TSC1 TSC2 UBE2V1 USP8 VAMP2 VHL ZDHHC2
